GTEx eQTL 2025
Organism: Homo sapiens
Source: Harmonizome
Significance values for all gene-SNP pairs testing likelihood that SNP affects gene expression

GUF1, GNPDA2 (chr4_44649803_G_A_b38; SNP on Chromosome 4 (Genotype Tissue Expression, rs6852372))
LDHAL6B (chr15_59207029_C_T_b38; SNP on Chromosome 15 (Genotype Tissue Expression, rs3809529))
RND2 (chr17_43077369_T_C_b38; SNP on Chromosome 17 (Genotype Tissue Expression, rs12940378))
CLDN16, CLDN1 (chr3_190331991_CT_C_b38; SNP on Chromosome 3 (Genotype Tissue Expression, rs5855322))
CLEC18C (chr16_70037210_A_G_b38; SNP on Chromosome 16 (Genotype Tissue Expression, rs13331243))
DNA2 (chr10_68473496_T_C_b38; SNP on Chromosome 10 (Genotype Tissue Expression, rs61855143))
NPC1 (chr18_23524007_T_G_b38; SNP on Chromosome 18 (Genotype Tissue Expression, rs891386))
TCP11L1 (chr11_33052792_C_T_b38; SNP on Chromosome 11 (Genotype Tissue Expression, rs4756428))
XRCC1 (chr19_43558535_G_A_b38; SNP on Chromosome 19 (Genotype Tissue Expression, rs3213332))
EMC2 (chr8_108563370_A_G_b38; SNP on Chromosome 8 (Genotype Tissue Expression, rs1480565))
SLC25A24 (chr1_108197227_C_T_b38; SNP on Chromosome 1 (Genotype Tissue Expression, rs676166))
HSD17B12 (chr11_43846493_G_A_b38; SNP on Chromosome 11 (Genotype Tissue Expression, rs6485474))
SIRT3 (chr11_220223_G_A_b38; SNP on Chromosome 11 (Genotype Tissue Expression, rs35993711))
ECRG4 (chr2_106066249_A_G_b38; SNP on Chromosome 2 (Genotype Tissue Expression, rs7560684))
PSMG1 (chr21_39182767_C_T_b38; SNP on Chromosome 21 (Genotype Tissue Expression, rs73221193))
TEX19 (chr17_82352305_C_T_b38; SNP on Chromosome 17 (Genotype Tissue Expression, rs9890969))
LHFPL6 (chr13_39407314_T_G_b38; SNP on Chromosome 13 (Genotype Tissue Expression, rs498769))
POMZP3 (chr7_76575525_T_TG_b38; SNP on Chromosome 7 (Genotype Tissue Expression, rs75184606))
LRRC37A2 (chr17_45816350_C_T_b38; SNP on Chromosome 17 (Genotype Tissue Expression, rs8072451))
AK8 (chr9_132635903_C_T_b38; SNP on Chromosome 9 (Genotype Tissue Expression, rs10435974))
DNAH11 (chr7_21544470_G_A_b38; SNP on Chromosome 7 (Genotype Tissue Expression, rs2285947))
CCDC50 (chr3_191342821_T_C_b38; SNP on Chromosome 3 (Genotype Tissue Expression, rs76898988))
PTPN13 (chr4_86511497_T_C_b38; SNP on Chromosome 4 (Genotype Tissue Expression, rs112606398))
HLA-DQB2 (chr6_32647891_G_T_b38; SNP on Chromosome 6 (Genotype Tissue Expression, rs17843584))
DDX11 (chr12_31071731_G_C_b38; SNP on Chromosome 12 (Genotype Tissue Expression, rs4931421))
DUS3L (chr19_5799795_A_G_b38; SNP on Chromosome 19 (Genotype Tissue Expression, rs2260187))
RAPGEF6 (chr5_131634031_T_C_b38; SNP on Chromosome 5 (Genotype Tissue Expression, rs12054732))
MAP1LC3A (chr20_34573323_C_T_b38; SNP on Chromosome 20 (Genotype Tissue Expression, rs3891369))
CAPZA2 (chr7_116883490_C_G_b38; SNP on Chromosome 7 (Genotype Tissue Expression, rs2237720))
HLA-DQB2 (chr6_32667271_G_A_b38; SNP on Chromosome 6 (Genotype Tissue Expression, rs9274564))
